Organism: Bos taurus
Source: Gene Ontology annotations
Aspect: molecular function
Evidence codes: IEA electronic annotation

Genes annotated directly (1):
- HSD17B4 (hydroxysteroid 17-beta dehydrogenase 4): enables, IEA

GO term: 3alpha,7alpha,12alpha-trihydroxy-5beta-cholest-24-enoyl-CoA hydratase activity
Catalysis of the reaction: (24R,25R)-3alpha,7alpha,12alpha,24-tetrahydroxy-5beta-cholestanoyl-CoA = (24E)-3alpha,7alpha,12alpha-trihydroxy-5beta-cholest-24-enoyl-CoA + H2O.
Identifier: GO:0033989
Parent terms: is a hydro-lyase activity
